FAM185A (Homo sapiens): relations recorded in curated interaction databases

FAM185A interacts with HGS (IntAct/BioGRID) [PMID 32296183]; MPI (BioGRID) [PMID 35831314]; NBDY (BioGRID) [PMID 35831314]; NDUFV2 (BioGRID) [PMID 33961781]; NDUFV3 (BioGRID) [PMID 33961781]; NOTCH1 (IntAct/BioGRID) [PMID 27229929]; PCBP4 (BioGRID) [PMID 35831314]; SEMA7A (BioGRID) [PMID 35831314]; TRIM55 (IntAct/BioGRID) [PMID 31391242]; TRIM63 (BioGRID) [PMID 31391242].